Disease: large congenital melanocytic nevus
Species: Caenorhabditis elegans
Database: Alliance of Genome Resources disease annotations
Description: A skin disease characterized by the presence at birth of a pigmented skin lesion composed of melanocytes of more than 20 cm in projected adult diameter that has material basis in somatic mutation in the NRAS gene on chromosome 11p15.5.
Identifier: DOID:0111359
Synonyms: CMNS; congenital melanocytic nevus syndrome, somatic; congenital pigmented nevus; Giant congenital melanocytic nevus; GIANT CONGENITAL PIGMENTED NEVUS; giant pigmented hairy nevus
Parent terms: is a physical disorder; is a Skin Neoplasms; is a Pigmented Nevus
Evidence codes: IEA electronic annotation

Associated genes (1):
- let-60 (Ras protein let-60): implicated via orthology, IEA based on HRAS (Hsa), NRAS (Hsa)
